Disease: ovarian dysgenesis 1
Species: Homo sapiens
Database: GenCC gene-disease validity submissions
Identifier: MONDO:0024463

Genes (1):
- FSHR (follicle stimulating hormone receptor): strong (autosomal recessive, Labcorp Genetics (formerly Invitae)) PMID:7553856 PMID:10803590; strong (autosomal recessive, PanelApp Australia) PMID:7553856 PMID:9020851
